Phenotype: taste bristle
Species: Drosophila melanogaster
Database: FlyBase phenotype annotations (phenotypic class, or the anatomical structure affected)
Description: Any bristle that is innervated by a gustatory receptor neuron. It has pores to allow food stimuli to reach the neuron.
Identifier: FBbt:00005178
Parent terms: is a gustatory sensory organ; is a chaeta
Child terms with annotated genes: labellar taste bristle (31); leg taste bristle (2); wing margin taste bristle (11)

Genes whose perturbation gives this phenotype (9):
- dally (division abnormally delayed): dally<80> PMID:21305649
- gustE (gustatory-defective E): gustE<v86>
- gustF (gustatory-defective F): gustF<v402>
- GustR (Gustatory R): GustR<1>
- GustS: GustS<1>
- Notum (notum): Notum<I6> (ectopic) PMID:21305649
- Osi11 (Osiris 11): Osi11<2> (adult stage) PMID:38652268
- Poxn (Pox neuro): Poxn<70> PMID:31112532
- Sulf1 (Sulfated): Sulf1<Δ1> (increased number) PMID:21305649

Further genes annotated to more specific terms (38):
br, Gr22f, TrpA1, l(2)gl, peg, Obp49a, hry, Gr59c, gustB, Ir67a, Ir76b, ct, gustA, alka, Gr22e, neur, Ir7g, Gr98a, Ir7a, Gr9a, Gr39b, Gr8a, Ir25a, Gr5a, Gr33a,
Ir7c, Galphao, trpl, Gr32a, Ir51b, OtopLa, Kap3, Gr64a, wg, Ir56b, Delta, Ir94f, ppk28
